increased cellular phosphatidylserine level
Schizosaccharomyces pombe, PomBase single-locus phenotype annotations

A cell phenotype observed in the vegetative growth phase of the life cycle in which the amount of phosphatidylserine measured in a cell is higher than normal.

Identifier: FYPO:0001505
Synonyms: increased cellular phosphatidyl-L-serine level; increased cellular phosphatidylserine level during vegetative growth; increased cellular PS level
Parent terms: is a increased level of substance in cell during vegetative growth
Child terms with annotated genes: increased phosphatidylserine externalization (5)

Genes whose perturbation gives this phenotype (1):
- cfr1 (CHS5-like protein Cfr1): cfr1delta (deletion, microscopy) PMID:39540318

Further genes annotated to more specific terms (5):
ppr10, ppr3, ppr6, trz2, ppr4
